Organism: Homo sapiens
Source: Harmonizome dataset ENCODE Transcription Factor Targets (part 3 of 4)
Set type: transcription factor
Association: target gene-transcription factor associations by binding of transcription factor near transcription start site of gene
Measurement: transcription factor DNA-binding by ChIP-seq

Genes, continued:
LUC7L2, LUC7L3, LURAP1, LURAP1L, LUZP1, LUZP2, LUZP6, LVRN, LXN, LY75, LY75-CD302, LYAR, LYL1, LYN, LYNX1, LYPD1, LYPD3, LYPD6B, LYPLA1, LYPLAL1, LYRM1, LYRM2, LYRM4, LYRM7, LYSMD1,
LYSMD3, LYSMD4, LYST, LZIC, LZTFL1, LZTR1, LZTS2, LZTS3, M6PR, MAB21L1, MAB21L2, MACC1, MACF1, MACIR, MACO1, MACROD1, MACROD2, MACROH2A1, MACROH2A2, MAD1L1, MAD2L1, MAD2L1BP, MADD, MAF, MAFA,
MAFB, MAFF, MAFG, MAFG-AS1, MAGEB3, MAGED1, MAGED2, MAGEF1, MAGI2, MAGI2-AS3, MAGI3, MAGOH, MAGOHB, MAIP1, MAK, MAK16, MAL2, MALAT1, MALT1, MAMDC2, MAML1, MAML3, MAMLD1, MAMSTR, MAN1A1,
MAN1A2, MAN1B1, MAN1C1, MAN2A1, MAN2A2, MAN2B2, MANBA, MANBAL, MANEA, MANEAL, MANSC1, MAP10, MAP1A, MAP1B, MAP1LC3B, MAP1LC3B2, MAP1LC3C, MAP2, MAP2K1, MAP2K2, MAP2K4, MAP2K5, MAP2K6, MAP2K7, MAP3K1,
MAP3K10, MAP3K11, MAP3K12, MAP3K14, MAP3K21, MAP3K3, MAP3K4, MAP3K5, MAP3K6, MAP3K7, MAP3K8, MAP4, MAP4K1, MAP4K3, MAP4K4, MAP4K5, MAP6D1, MAP7, MAP7D1, MAP7D2, MAP9, MAPDA, MAPK10, MAPK12, MAPK14,
MAPK1IP1L, MAPK4, MAPK6, MAPK7, MAPK8, MAPK8IP1, MAPK8IP3, MAPK9, MAPKAP1, MAPKAPK3, MAPKAPK5, MAPKAPK5-AS1, MAPKBP1, MAPRE1, MAPRE2, MARCHF1, MARCHF11, MARCHF3, MARCHF4, MARCHF5, MARCHF6, MARCHF7, MARCHF8, MARCHF9, MARCKS,
MARCKSL1, MARF1, MARK1, MARK2, MARK2P9, MARK3, MARS1, MARS2, MARVELD1, MARVELD2, MARVELD3, MAS1, MAST1, MAST4, MASTL, MAT1A, MAT2A, MAT2B, MATCAP1, MATCAP2, MATK, MATN1, MATN2, MATN3, MATN4,
MATR3, MAU2, MAVS, MAZ, MB, MB21D2, MBD1, MBD2, MBD3, MBD4, MBD5, MBIP, MBLAC1, MBLAC2, MBNL1, MBNL2, MBNL3, MBOAT1, MBOAT7, MBTD1, MBTPS1, MBTPS2, MC1R, MC5R, MCAT,
MCC, MCCC1, MCCC2, MCEE, MCF2L, MCF2L-AS1, MCF2L2, MCFD2, MCHR1, MCIDAS, MCM10, MCM2, MCM3, MCM3AP, MCM3AP-AS1, MCM4, MCM5, MCM6, MCM7, MCM8, MCMBP, MCOLN1, MCOLN2, MCOLN3, MCPH1,
MCRIP2, MCRS1, MCTP1, MCTS2, MCU, MCUB, MCUR1, MDFIC, MDGA1, MDGA2, MDH1, MDH1B, MDH2, MDK, MDM2, MDM4, MDN1, MDP1, ME1, ME2, ME3, MEA1, MEAF6, MEAK7, MECOM,
MED10, MED12L, MED13, MED13L, MED14, MED15, MED16, MED17, MED18, MED21, MED22, MED23, MED24, MED26, MED28, MED29, MED31, MED4, MED7, MED8, MEF2A, MEGF10, MEGF11, MEGF8, MEGF9,
MEIG1, MEIOC, MEIS1, MEIS2, MEIS3, MELK, MELTF, MEMO1, MEOX2, MEPCE, MERTK, MESP1, MEST, MESTIT1, MET, METAP1, METAP1D, METAP2, METRNL, METTL1, METTL13, METTL14, METTL15, METTL17, METTL18,
METTL21A, METTL22, METTL23, METTL24, METTL25, METTL25B, METTL2B, METTL3, METTL4, METTL5, METTL6, METTL8, METTL9, MEX3B, MEX3C, MEX3D, MFAP1, MFAP2, MFAP3, MFAP3L, MFF, MFGE8, MFN1, MFN2, MFRP,
MFSD1, MFSD11, MFSD12, MFSD2A, MFSD6, MFSD6L, MFSD8, MGA, MGARP, MGAT1, MGAT2, MGAT4C, MGAT5B, MGC16275, MGC2889, MGC45800, MGLL, MGST1, MGST2, MGST3, MIA2, MIAT, MIB1, MIB2, MICAL2,
MICAL3, MICOS10, MICOS10-NBL1, MICOS13, MICU1, MICU2, MICU3, MID1IP1, MID2, MIDEAS, MIEF1, MIEF2, MIER1, MIER2, MIER3, MIF, MIF4GD, MIGA1, MIGA2, MIMS1, MIMS2, MINAR1, MINDY1, MINDY2, MINDY3,
MINDY4, MINPP1, MIOS, MIPOL1, MIR1-1, MIR100HG, MIR101-2, MIR106A, MIR106B, MIR10A, MIR10B, MIR1181, MIR1204, MIR1224, MIR1225, MIR1228, MIR1229, MIR1238, MIR124-1, MIR124-2, MIR1247, MIR1248, MIR1253, MIR1257, MIR1258,
MIR125B1, MIR126, MIR1272, MIR128-2, MIR1281, MIR1282, MIR129-2, MIR1292, MIR1304, MIR1306, MIR130B, MIR1324, MIR141, MIR143, MIR145, MIR146A, MIR1470, MIR148A, MIR148B, MIR150, MIR152, MIR153-1, MIR1538, MIR1539, MIR155HG,
MIR17, MIR17HG, MIR181A2, MIR181A2HG, MIR181B2, MIR184, MIR187, MIR18A, MIR18B, MIR1908, MIR1909, MIR190A, MIR191, MIR1914, MIR1915, MIR1915HG, MIR193A, MIR193B, MIR195, MIR196A1, MIR196B, MIR1976, MIR199B, MIR19A, MIR19B1,
MIR200C, MIR202, MIR205HG, MIR208A, MIR20A, MIR21, MIR210, MIR210HG, MIR2110, MIR219A2, MIR219B, MIR22, MIR223, MIR2278, MIR22HG, MIR2392, MIR25, MIR26A2, MIR26B, MIR2861, MIR29A, MIR29B1, MIR301B, MIR302A, MIR302B,
MIR302C, MIR302D, MIR3064, MIR30A, MIR3124, MIR3127, MIR3128, MIR3131, MIR3143, MIR3153, MIR3154, MIR3155A, MIR3155B, MIR3158-1, MIR3158-2, MIR3167, MIR3175, MIR3178, MIR3184, MIR3185, MIR3188, MIR3189, MIR3190, MIR3191, MIR3193,
MIR3197, MIR3199-1, MIR3199-2, MIR31HG, MIR320A, MIR324, MIR339, MIR34B, MIR34C, MIR3529, MIR3610, MIR3613, MIR3615, MIR3618, MIR3648-1, MIR3650, MIR3651, MIR3652, MIR3655, MIR3656, MIR365A, MIR3661, MIR3663, MIR3664, MIR3665,
MIR3667HG, MIR3668, MIR367, MIR3678, MIR3684, MIR3687-1, MIR3691, MIR374A, MIR374B, MIR374C, MIR378D2, MIR3912, MIR3913-1, MIR3913-2, MIR3917, MIR3918, MIR3925, MIR3928, MIR3936HG, MIR3939, MIR3940, MIR3960, MIR421, MIR423, MIR425,
MIR4253, MIR4256, MIR4258, MIR4276, MIR4278, MIR4281, MIR4289, MIR4291, MIR4308, MIR4310, MIR4311, MIR4313, MIR4317, MIR4319, MIR4322, MIR4323, MIR4325, MIR4426, MIR4434, MIR4442, MIR4449, MIR4453, MIR4453HG, MIR4454, MIR4460,
MIR4461, MIR4466, MIR4467, MIR4468, MIR4469, MIR4470, MIR4472-2, MIR4482, MIR4488, MIR4492, MIR449C, MIR4500HG, MIR4505, MIR4513, MIR4514, MIR4515, MIR4519, MIR4521, MIR4522, MIR4523, MIR4529, MIR4530, MIR4540, MIR455, MIR4633,
MIR4634, MIR4638, MIR4647, MIR4648, MIR4649, MIR4651, MIR4655, MIR4657, MIR4658, MIR4665, MIR4670, MIR4678, MIR4687, MIR4700, MIR4701, MIR4703, MIR4706, MIR4707, MIR4708, MIR4710, MIR4712, MIR4714, MIR4716, MIR4721, MIR4727,
MIR4729, MIR4733, MIR4734, MIR4736, MIR4738, MIR4740, MIR4741, MIR4745, MIR4746, MIR4754, MIR4756, MIR4761, MIR4767, MIR4779, MIR4781, MIR4784, MIR4792, MIR4795, MIR4801, MIR484, MIR492, MIR493, MIR497, MIR497HG, MIR499A,
MIR499B, MIR5047, MIR512-1, MIR512-2, MIR539, MIR545, MIR548H2, MIR548J, MIR557, MIR561, MIR564, MIR570, MIR574, MIR577, MIR589, MIR595, MIR601, MIR611, MIR614, MIR615, MIR618, MIR623, MIR630, MIR631, MIR632,
MIR635, MIR636, MIR638, MIR639, MIR645, MIR647, MIR648, MIR655, MIR658, MIR663A, MIR663B, MIR675, MIR7-2, MIR7-3, MIR7-3HG, MIR718, MIR759, MIR760, MIR762, MIR769, MIR877, MIR889, MIR9-1, MIR9-1HG, MIR9-2,
MIR9-3, MIR92B, MIR93, MIR933, MIR935, MIR937, MIR939, MIR942, MIR98, MIR99B, MIRLET7A1, MIRLET7BHG, MIRLET7D, MIRLET7F1, MIRLET7I, MIS12, MIS18A, MIS18BP1, MISO1, MITD1, MITF, MIX23, MKI67, MKKS, MKLN1,
MKNK2, MKRN1, MKRN2, MKS1, MKX, MLC1, MLEC, MLF1, MLF2, MLH1, MLH3, MLKL, MLLT10P1, MLLT3, MLLT6, MLST8, MLX, MLXIP, MLYCD, MMAA, MMACHC, MMADHC, MMD, MME, MMGT1,
MMP10, MMP11, MMP14, MMP15, MMP16, MMP2, MMP25, MMP28, MMS19, MMS22L, MMUT, MNAT1, MND1, MNMIP1, MNS1, MNX1, MOB1A, MOB1B, MOB2, MOB3B, MOB4, MOBP, MOCOS, MOCS2, MOCS3,
MOGAT1, MOGAT3, MOK, MON1A, MON1B, MORC3, MORF4L1, MORF4L2, MORN2, MORN3, MORN4, MORN5, MOSPD1, MOSPD2, MOSPD3, MOV10, MOXD1, MOXD2P, MPC1, MPC2, MPDU1, MPG, MPHOSPH10, MPHOSPH6, MPHOSPH8,
MPI, MPLKIP, MPND, MPP1, MPP2, MPP3, MPP4, MPPE1, MPPED2, MPV17, MPV17L2, MPZ, MPZL1, MPZL2, MPZL3, MRAP2, MRAS, MRE11, MRFAP1, MRFAP1L1, MRGPRF, MRGPRG, MRGPRG-AS1, MRI1, MRM1,
MRM2, MRM3, MRNIP, MROH6, MRPL1, MRPL11, MRPL12, MRPL13, MRPL15, MRPL16, MRPL17, MRPL18, MRPL19, MRPL20, MRPL21, MRPL22, MRPL3, MRPL30, MRPL32, MRPL33, MRPL34, MRPL35, MRPL36, MRPL37, MRPL38,
MRPL39, MRPL40, MRPL41, MRPL42, MRPL44, MRPL46, MRPL48, MRPL49, MRPL50, MRPL51, MRPL52, MRPL53, MRPL54, MRPL57, MRPL58, MRPL9, MRPS11, MRPS12, MRPS14, MRPS15, MRPS16, MRPS17, MRPS18A, MRPS18C, MRPS2,
MRPS21, MRPS22, MRPS23, MRPS24, MRPS25, MRPS26, MRPS27, MRPS28, MRPS30, MRPS31, MRPS33, MRPS34, MRPS35, MRPS5, MRPS6, MRPS9, MRRF, MRS2, MRTFA, MRTO4, MS4A3, MSANTD2, MSANTD3, MSANTD4, MSC,
MSGN1, MSH2, MSH3, MSH4, MSH6, MSI2, MSL1, MSL2, MSL3, MSLN, MSLNL, MSMO1, MSRA, MSRB1, MSRB2, MSRB3, MST1, MST1P2, MST1R, MSX1, MSX2, MSX2P1, MT1DP, MT1E, MT1F,
MT1IP, MT1X, MT2A, MTA2, MTA3, MTAP, MTARC1, MTARC2, MTBP, MTCH1, MTCH2, MTCL1, MTCL3, MTCP1, MTDH, MTERF1, MTERF2, MTERF3, MTERF4, MTF1, MTF2, MTFMT, MTFP1, MTFR1, MTFR1L,
MTFR2, MTG1, MTG2, MTHFD1, MTHFD1L, MTHFD2, MTHFD2L, MTHFR, MTHFS, MTIF2, MTIF3, MTM1, MTMR10, MTMR11, MTMR12, MTMR2, MTMR3, MTMR4, MTMR6, MTMR7, MTMR9, MTMR9LP, MTNAP1, MTNR1B, MTO1,
MTOR, MTPAP, MTPN, MTR, MTRES1, MTREX, MTRF1, MTRF1L, MTRFR, MTRNR2L1, MTRR, MTTP, MTUS1, MTX1, MTX2, MTX3, MUC1, MUC12, MUC20, MUL1, MUM1, MUS81, MUTYH, MVB12A, MVD,
MX1, MX2, MXD1, MXD4, MXI1, MXRA7, MYADM, MYB, MYBL1, MYBPC3, MYC, MYCBP, MYCBP2, MYCBPAP, MYCL, MYCN, MYCNOS, MYD88, MYDGF, MYEF2, MYEOV, MYF6, MYG1, MYH10, MYH16,
MYH2, MYH7B, MYH9, MYL12A, MYL12B, MYL3, MYL4, MYL9, MYLIP, MYLK, MYLK-AS1, MYNN, MYO15A, MYO15B, MYO18A, MYO19, MYO1B, MYO1C, MYO1D, MYO1E, MYO1F, MYO1G, MYO1H, MYO3A, MYO5A,
MYO5C, MYO6, MYO9A, MYO9B, MYOCD, MYOF, MYOM3, MYORG, MYPOP, MYRIP, MYSM1, MYZAP, MZF1, MZT1, MZT2A, N4BP1, N4BP2, N4BP2L1, N4BP2L2, N4BP3, NAA11, NAA15, NAA16, NAA20, NAA25,
NAA30, NAA35, NAA38, NAA40, NAA50, NAAA, NAALAD2, NAB1, NAB2, NABP1, NABP2, NACA, NACC1, NADK2, NAE1, NAF1, NAGA, NAGK, NAGLU, NAGPA, NAIF1, NALCN, NALF1, NALF2, NAMPT,
NANOS1, NANP, NAP1L1, NAP1L3, NAPEPLD, NAPG, NARF, NARS1, NARS2, NASP, NAT10, NAT14, NAT9, NAXD, NAXE, NBAS, NBEA, NBEAL1, NBEAL2, NBN, NBPF1, NBPF10, NBPF15, NBR1, NBR2,
NCALD, NCAM1, NCAM2, NCAPD2, NCAPD3, NCAPG, NCAPG2, NCAPH, NCBP1, NCBP2, NCBP3, NCCRP1, NCEH1, NCK1, NCKAP1, NCKAP1L, NCKAP5L, NCKIPSD, NCLN, NCOA2, NCOA3, NCOA4, NCOA5, NCOA6, NCOA7,
NCOR1, NCR1, NCR3LG1, NCS1, NCSTN, NDC1, NDC80, NDE1, NDEL1, NDFIP1, NDNF, NDP, NDRG1, NDRG2, NDRG4, NDST3, NDUFA11, NDUFA12, NDUFA13, NDUFA2, NDUFA3, NDUFA5, NDUFA6, NDUFA7, NDUFA8,
NDUFA9, NDUFAB1, NDUFAF1, NDUFAF2, NDUFAF3, NDUFAF4, NDUFAF5, NDUFAF6, NDUFAF7, NDUFB1, NDUFB10, NDUFB11, NDUFB2, NDUFB3, NDUFB6, NDUFB7, NDUFB8, NDUFB9, NDUFC1, NDUFC2, NDUFC2-KCTD14, NDUFS1, NDUFS3, NDUFS5, NDUFS6,
NDUFS7, NDUFV1, NDUFV2, NDUFV3, NEAT1, NEBL, NECAB1, NECAB2, NECAB3, NECAP1, NECAP2, NECTIN1, NECTIN2, NEDD1, NEDD4, NEDD4L, NEDD8, NEDD8-MDP1, NEFH, NEFL, NEFM, NEGR1, NEIL2, NEIL3, NEK1,
NEK10, NEK11, NEK2, NEK3, NEK4, NEK5, NEK6, NEK7, NEK8, NEK9, NELFA, NELL1, NEMF, NEMP2, NENF, NEO1, NES, NET1, NETO1, NETO2, NEU1, NEU3, NEU4, NEURL2, NEURL3,
NEUROD1, NEUROD4, NEUROG2, NEUROG3, NEXMIF, NEXN, NF1, NF2, NFASC, NFAT5, NFATC1, NFATC2, NFATC3, NFATC4, NFE2, NFE2L2, NFE2L3, NFIA, NFIB, NFIL3, NFIX, NFKB1, NFKB2, NFKBIA, NFKBIB,
NFKBID, NFKBIL1, NFKBIZ, NFRKB, NFS1, NFU1, NFX1, NFXL1, NFYA, NFYB, NFYC, NGB, NGF, NGFR, NGRN, NHEJ1, NHERF1, NHERF2, NHERF4, NHLRC1, NHLRC2, NHLRC3, NHSL1, NHSL1-AS1, NHSL2,
NHSL3, NIBAN1, NIBAN2, NICN1, NICOL1, NID1, NID2, NIF3L1, NIFK, NIM1K, NIN, NINJ1, NINL, NIP7, NIPA1, NIPA2, NIPAL1, NIPAL2, NIPAL3, NIPBL, NIPSNAP1, NIPSNAP2, NIPSNAP3A, NIT1, NIT2,
NKAIN2, NKAIN3, NKAIN4, NKAP, NKAPD1, NKAPP1, NKD2, NKG7, NKIRAS1, NKIRAS2, NKRF, NKTR, NKX2-1, NKX2-2, NKX2-3, NKX2-4, NKX2-6, NKX3-1, NLGN1, NLGN3, NLGN4X, NLGN4Y, NLK, NLN, NLRC3,
NLRP14, NLRX1, NMB, NMD3, NME1, NME1-NME2, NME2, NME3, NME4, NME6, NME7, NME9, NMI, NMNAT1, NMNAT2, NMNAT3, NMRAL1, NMRK1, NMRK2, NMT1, NMT2, NMU, NMUR1, NNT, NOA1,
NOB1, NOC3L, NOC4L, NOCT, NOD1, NODAL, NOG, NOL10, NOL11, NOL12, NOL3, NOL4, NOL6, NOL7, NOL8, NOL9, NOLC1, NONO, NOP10, NOP14, NOP14-AS1, NOP16, NOP2, NOP53, NOP56,
NOP58, NOP9, NOS1, NOS1AP, NOSIP, NOTCH2NLA, NOTO, NOVA1, NOXA1, NOXO1, NOXRED1, NPAS1, NPAS3, NPAS4, NPAT, NPB, NPBWR1, NPC1, NPDC1, NPHP1, NPL, NPLOC4, NPM1, NPM2, NPM3,
NPNT, NPPA-AS1, NPPB, NPPC, NPR1, NPR3, NPRL2, NPRL3, NPTN, NPTX1, NPTX2, NPY1R, NPY2R, NPY4R, NPY5R, NQO1, NR0B2, NR1D1, NR1D2, NR1H3, NR2C1, NR2C2, NR2F1, NR3C2, NR4A1,
NR4A2, NR4A3, NR5A2, NR6A1, NRARP, NRAS, NRBF2, NRBP1, NRDC, NRDE2, NRF1, NRG2, NRG3, NRIP3, NRK, NRM, NRN1L, NRP1, NRSN2, NRTN, NRXN1, NRXN2, NSA2, NSD1, NSDHL,
NSFL1C, NSG1, NSL1, NSMAF, NSMCE1, NSMCE2, NSMCE3, NSMCE4A, NSMF, NSRP1, NSUN3, NSUN4, NSUN5, NSUN6, NSUN7, NT5C, NT5C1A, NT5C2, NT5C3A, NT5DC1, NT5DC2, NT5DC3, NT5E, NTAN1, NTMT2,
NTN1, NTN4, NTN5, NTNG1, NTPCR, NTRK2, NTRK3, NTS, NTSR1, NTSR2, NUAK2, NUBP1, NUBP2, NUBPL, NUCB1, NUCB2, NUCKS1, NUCLEOLIN, NUDC, NUDCD1, NUDCD2, NUDCD3, NUDT1, NUDT13, NUDT15,
NUDT16L1, NUDT16L2P, NUDT17, NUDT18, NUDT19, NUDT2, NUDT21, NUDT22, NUDT3, NUDT4, NUDT4B, NUDT5, NUDT6, NUDT7, NUDT8, NUDT9, NUF2, NUFIP1, NUFIP2, NUMA1, NUMBL, NUP107, NUP133, NUP153, NUP155,
NUP160, NUP188, NUP205, NUP210, NUP214, NUP35, NUP37, NUP42, NUP43, NUP50, NUP54, NUP58, NUP62, NUP62CL, NUP85, NUP88, NUP98, NUSAP1, NUTF2, NUTM1, NVL, NWD2, NXF1, NXN, NXPE3,
NXPH1, NXPH2, NXPH3, NXT1, NXT2, NYAP1, NYAP2, NYNRIN, OAF, OARD1, OAT, OAZ3, OBI1, OBSL1, OC90, OCEL1, OCIAD1, OCIAD2, OCLN, OCRL, OCSTAMP, ODAD2, ODAD3, ODC1, ODF2,
ODF2L, ODF4, ODR4, OFD1, OGA, OGDH, OGDHL, OGFOD1, OGFOD2, OGFOD3, OGFRL1, OGG1, OGN, OGT, OIP5, OIP5-AS1, OLA1, OLFM3, OLFM4, OLFML2A, OLFML3, OLIG1, OLIG3, OLMALINC, OMA1,
ONECUT2, OPA1, OPCML, OPHN1, OPN3, OPN5, OPRD1, OPRK1, OPRM1, OPTC, OPTN, OR10V2P, OR13J1, OR1N2, OR2T1, OR51B5, OR51Q1, OR51T1, OR52A1, OR6V1, ORAI1, ORAI3, ORC1, ORC2, ORC3,
ORC4, ORC5, ORC6, ORM1, ORMDL1, ORMDL2, ORMDL3, OS9, OSBP, OSBP2, OSBPL10, OSBPL11, OSBPL1A, OSBPL2, OSBPL3, OSBPL6, OSBPL7, OSBPL8, OSBPL9, OSCP1, OSER1, OSGEP, OSGEPL1, OSGIN1, OSGIN2,
OSMR, OSR1, OSR2, OST4, OSTC, OSTF1, OSTM1, OTP, OTUB1, OTUD3, OTUD4, OTUD5, OTUD6B, OTUD7B, OTULIN, OTULINL, OTX1, OVCA2, OVOL1, OXCT1, OXER1, OXLD1, OXNAD1, OXR1, OXTR,
P2RX4, P2RX6, P2RX6P, P2RX7, P2RY1, P2RY11, P3H1, P3H3, P3H4, P4HA1, P4HA2, P4HB, P4HTM, PA2G4, PAAF1, PABIR1, PABIR2, PABPC1L, PABPC4, PABPN1, PACC1, PACRGL, PACS1, PACS2, PACSIN2,
PACSIN3, PADI2, PAEP, PAF1, PAFAH1B2, PAFAH1B3, PAFAH2, PAG1, PAGR1, PAH, PAICS, PAIP1, PAIP2, PAIP2B, PAK1, PAK2, PAK3, PAK4, PAK5, PAK6-AS1, PALB2, PALD1, PALM2AKAP2, PALM3, PALS1,
PAM, PAMR1, PAN2, PAN3, PAN3-AS1, PANK2, PANK3, PANX1, PANX2, PAOX, PAPLN, PAPOLA, PAPSS1, PAQR3, PAQR4, PAQR6, PAQR7, PAQR8, PAQR9, PARD3B, PARD6A, PARD6B, PARD6G, PARK7, PARL,
PARM1, PARN, PARP14, PARP15, PARP16, PARP2, PARP3, PARP4, PARP6, PARP8, PARP9, PARPBP, PARVA, PARVG, PASK, PATJ, PATL1, PATL2, PATZ1, PAX2, PAX3, PAX5, PAX8, PAX9, PAXBP1,
PAXBP1-AS1, PAXIP1, PAXX, PBDC1, PBK, PBLD, PBRM1, PBX1, PBX3, PC, PCBD2, PCBP1, PCBP1-AS1, PCBP2, PCCA, PCCB, PCDH1, PCDH10, PCDH12, PCDH15, PCDH17, PCDH19, PCDH20, PCDH7, PCDH8,
PCDH9, PCDHA12, PCDHAC1, PCDHAC2, PCDHB1, PCDHB15, PCDHB16, PCDHB17P, PCDHB2, PCDHB5, PCDHGB7, PCDHGB8P, PCDHGC4, PCDHGC5, PCED1A, PCF11, PCGF5, PCGF6, PCID2, PCIF1, PCK2, PCLAF, PCLO, PCM1, PCMT1,
PCMTD1, PCMTD2, PCNA-AS1, PCNP, PCNX1, PCNX2, PCNX3, PCNX4, PCOLCE, PCOLCE2, PCP4, PCP4L1, PCSK1, PCSK5, PCSK9, PCTP, PCYOX1, PCYT1A, PCYT2, PDAP1, PDCD10, PDCD11, PDCD2, PDCD2L, PDCD4,
PDCD5, PDCD6, PDCD6IP, PDCD7, PDCL, PDCL2, PDCL3, PDE10A, PDE12, PDE1B, PDE1C, PDE3A, PDE3B, PDE4A, PDE5A, PDE6B, PDE6D, PDE7A, PDE8A, PDE8B, PDE9A, PDF, PDGFA, PDGFB, PDGFC,
PDGFD, PDGFRA, PDGFRB, PDGFRL, PDHA1, PDHA2, PDHB, PDHX, PDIA3, PDIA4, PDIA5, PDIK1L, PDK1, PDK2, PDK3, PDK4, PDLIM3, PDLIM4, PDLIM5, PDP1, PDP2, PDPN, PDRG1, PDS5A, PDS5B,
PDSS2, PDX1, PDXDC1, PDXP, PDZD11, PDZD4, PDZD8, PDZRN3, PDZRN4, PEA15, PEAK1, PEAK3, PEBP1, PECR, PEDS1, PEDS1-UBE2V1, PEF1, PEG10, PELI1, PELI3, PELO, PELP1, PENK, PER1, PER3,
PERP, PES1, PET117, PEX1, PEX10, PEX11A, PEX11B, PEX12, PEX13, PEX14, PEX19, PEX2, PEX3, PEX39, PEX5, PEX5L, PEX6, PEX7, PF4, PFAS, PFDN1, PFDN2, PFDN5, PFKFB4, PFKL,
PFKM, PFN2, PFN3, PFN4, PGAM1, PGAM2, PGAP1, PGAP2, PGAP3, PGAP4, PGAP6, PGBD1, PGBD2, PGBD4, PGCKA1, PGD, PGGT1B, PGK1, PGLS, PGM2, PGM2L1, PGM3, PGPEP1, PGR, PGRMC2,
PGS1, PHACTR4, PHAF1, PHAX, PHB1, PHB2, PHC2, PHC3, PHETA2, PHF10, PHF11, PHF12, PHF14, PHF2, PHF20, PHF21A, PHF23, PHF5A, PHF7, PHF8, PHGDH, PHIP, PHKA2, PHKG2, PHLDA1,
PHLDA2, PHLPP1, PHOSPHO2, PHOSPHO2-KLHL23, PHOX2B, PHTF1, PHTF2, PHYH, PHYHIPL, PI4K2A, PI4K2B, PI4KA, PI4KB, PIANP, PIAS1, PIAS2, PIAS3, PIAS4, PIBF1, PICALM, PICK1, PIEZO1, PIF1, PIGA, PIGB,
PIGC, PIGF, PIGG, PIGH, PIGK, PIGL, PIGM, PIGN, PIGO, PIGP, PIGQ, PIGS, PIGT, PIGU, PIGV, PIGW, PIGX, PIGY, PIGZ, PIH1D1, PIH1D2, PIK3AP1, PIK3CA, PIK3CD, PIK3CG,
PIK3IP1, PIK3R1, PIK3R2, PIK3R3, PIKFYVE, PIM2, PIN1, PIN4, PINK1, PIP4K2B, PIP4K2C, PIP4P1, PIP4P2, PIP5K1A, PIP5K1B, PIR, PITHD1, PITPNB, PITPNC1, PITPNM3, PITX1, PITX2, PITX3, PIWIL2, PJA2,
PJVK, PKD1L2, PKD2L2, PKDREJ, PKIA, PKIB, PKM, PKN1, PKN2, PKNOX1, PKNOX2, PKP2, PKP4, PLA2G12A, PLA2G12B, PLA2G15, PLA2G4A, PLA2G4B, PLA2G6, PLA2R1, PLAA, PLAAT1, PLAAT3, PLAAT4, PLAC4,
PLAG1, PLAGL1, PLAT, PLAU, PLAUR, PLBD1, PLBD2, PLCB1, PLCB3, PLCB4, PLCE1, PLCG1, PLCL1, PLCL2, PLCXD1, PLCXD2, PLCXD3, PLD1, PLD3, PLD5, PLEC, PLEK2, PLEKHA1, PLEKHA2, PLEKHA3,
PLEKHA5, PLEKHA7, PLEKHA8, PLEKHA8P1, PLEKHB1, PLEKHB2, PLEKHD1, PLEKHF1, PLEKHF2, PLEKHG1, PLEKHG3, PLEKHG4B, PLEKHG5, PLEKHH1, PLEKHH2, PLEKHH3, PLEKHM3, PLEKHO2, PLGRKT, PLIN2, PLIN3, PLIN4, PLIN5, PLK1, PLK2,
PLK3, PLK4, PLK5, PLLP, PLOD1, PLOD2, PLOD3, PLP2, PLPBP, PLPP1, PLPP2, PLPP3, PLPP5, PLPP6, PLPP7, PLPPR1, PLPPR2, PLPPR4, PLPPR5, PLRG1, PLS1, PLS3, PLSCR1, PLSCR3, PLTP,
PLXDC1, PLXNA2, PLXNB2, PLXND1, PM20D2, PMAIP1, PMEL, PMF1, PMF1-BGLAP, PMM1, PMM2, PMP22, PMPCA, PMPCB, PMS1, PMS2, PMS2P3, PMVK, PNCK, PNISR, PNKP, PNLDC1, PNMA2, PNMT, PNN,
PNO1, PNOC, PNP, PNPLA3, PNPLA4, PNPLA7, PNPLA8, PNPT1, PNRC1, PNRC2, POC1A, POC1B, POC1B-GALNT4, POC5, PODN, PODNL1, PODXL, POFUT3, POFUT4, POGK, POGLUT1, POGLUT2, POGLUT3, POGZ, POLA1,
POLA2, POLB, POLD1, POLD4, POLDIP3, POLE, POLE2, POLE3, POLE4, POLG2, POLH, POLI, POLK, POLL, POLM, POLQ, POLR1A, POLR1B, POLR1D, POLR1E, POLR1G, POLR2A, POLR2B, POLR2C, POLR2D,
POLR2E, POLR2F, POLR2H, POLR2I, POLR2K, POLR2L, POLR2M, POLR3A, POLR3B, POLR3C, POLR3D, POLR3E, POLR3G, POLR3GL, POLR3H, POLR3K, POM121C, POMGNT1, POMK, POMP, POMT1, PON2, PON3, POP1, POP4,
POP5, POP7, POPDC1, POPDC1-AS1, POPDC3, POR, PORCN, POT1, POU2F1, POU2F2, POU2F3, POU3F1, POU3F2, POU3F3, POU3F4, POU4F2, POU6F1, POU6F2, PP12613, PPA1, PPA2, PPARA, PPARD, PPARG, PPARGC1B,
PPAT, PPBPP2, PPCDC, PPCS, PPDPF, PPFIBP1, PPFIBP2, PPIA, PPIC, PPID, PPIE, PPIEL, PPIF, PPIG, PPIH, PPIL1, PPIL3, PPIL4, PPL, PPM1B, PPM1D, PPM1E, PPM1G, PPM1H, PPM1J,
PPM1K, PPM1L, PPM1N, PPME1, PPOX, PPP1CB, PPP1CC, PPP1R12A, PPP1R12B, PPP1R12C, PPP1R13B, PPP1R13L, PPP1R14A, PPP1R14B, PPP1R15A, PPP1R16B, PPP1R1A, PPP1R2, PPP1R21, PPP1R35, PPP1R36, PPP1R37, PPP1R3B, PPP1R3C, PPP1R3D,
PPP1R3G, PPP1R42, PPP1R8, PPP1R9A, PPP1R9B, PPP2CA, PPP2CB, PPP2R1A, PPP2R1B, PPP2R3A, PPP2R3B, PPP2R3C, PPP2R5A, PPP2R5B, PPP2R5D, PPP2R5E, PPP3CA, PPP3CA-DT, PPP3CB, PPP3CC, PPP3R1, PPP3R2, PPP4C, PPP4R1, PPP4R2,
PPP4R3A, PPP4R3B, PPP4R4, PPP5C, PPP6C, PPP6R1, PPP6R2, PPP6R3, PPRC1, PPT1, PPTC7, PPWD1, PPY, PQBP1, PRAC2, PRADC1, PRAF2, PRAMEF12, PRC1, PRCC, PRCP, PRDM1, PRDM10, PRDM10-DT, PRDM12,
PRDM13, PRDM14, PRDM2, PRDM4, PRDM5, PRDM6, PRDM9, PRDX1, PRDX3, PRDX4, PRDX5, PRDX6, PREB, PRECSIT, PRELID1, PRELID2, PRELID3A, PREP, PREPL, PREX1, PREX2, PRF1, PRH1-PRR4, PRICKLE1, PRICKLE4,
PRIM1, PRIM2, PRIMA1, PRIMPOL, PRKAA1, PRKAA2, PRKAB1, PRKAB2, PRKACA, PRKACB, PRKAG1, PRKAG2, PRKAR1A, PRKAR1B, PRKAR2A, PRKAR2B, PRKCA, PRKCB, PRKCE, PRKCH, PRKCI, PRKCQ, PRKCSH, PRKD1, PRKD3,
PRKDC, PRKG1, PRKRA, PRKRIP1, PRKY, PRLHR, PRLR, PRMT2, PRMT2IP, PRMT3, PRMT5, PRMT6, PRMT7, PRMT9, PROB1, PROC, PROCA1, PROM1, PRORP, PRORSD1P, PROS1, PROSER1, PROSER2, PROSER3, PRP4K,
PRPF18, PRPF19, PRPF3, PRPF31, PRPF38A, PRPF38B, PRPF39, PRPF4, PRPF40A, PRPF40B, PRPF6, PRPF8, PRPH, PRPS1, PRPS2, PRPSAP1, PRR11, PRR12, PRR13, PRR14, PRR14L, PRR15, PRR15L, PRR16, PRR18,
PRR19, PRR29, PRRC1, PRRC2C, PRRG1, PRRG2, PRRG4, PRRT1, PRRT2, PRRT3, PRRX1, PRRX2, PRSS12, PRSS23, PRSS35, PRTFDC1, PRTG, PRUNE1, PRUNE2, PRXL2A, PRXL2B, PRXL2C, PSAP, PSCA, PSD,
PSD3, PSEN2, PSIP1, PSKH1, PSKH2, PSMA1, PSMA2, PSMA3, PSMA3-AS1, PSMA4, PSMA5, PSMA6, PSMA7, PSMB1, PSMB10, PSMB2, PSMB3, PSMB4, PSMB5, PSMB6, PSMB7, PSMC1, PSMC2, PSMC3IP, PSMC4,
PSMC5, PSMD1, PSMD10, PSMD11, PSMD12, PSMD14, PSMD2, PSMD3, PSMD4, PSMD6, PSMD7, PSMD8, PSMD9, PSME3, PSME3IP1, PSME4, PSMG1, PSMG2, PSMG3, PSORS1C2, PSPC1, PSPH, PSPN, PSRC1, PSTK,
PSTPIP2, PTAR1, PTBP1, PTBP2, PTBP3, PTCD1, PTCD2, PTCD3, PTCH1, PTCH2, PTCHD4, PTDSS1, PTEN, PTENP1, PTGDR, PTGER1, PTGER2, PTGER3, PTGER4, PTGES, PTGES2, PTGES3, PTGFR, PTGFRN, PTGIS,
PTGR1, PTGR2, PTGS2, PTH2, PTH2R, PTHLH, PTK2, PTK2B, PTK6, PTK7, PTMA, PTMS, PTN, PTP4A1, PTP4A2, PTP4A3, PTPA, PTPDC1, PTPMT1, PTPN1, PTPN11, PTPN12, PTPN13, PTPN2, PTPN23,
PTPN3, PTPN4, PTPN5, PTPN6, PTPN9, PTPRCAP, PTPRD, PTPRE, PTPRF, PTPRJ, PTPRK, PTPRM, PTPRO, PTPRS, PTPRT, PTRH2, PTRHD1, PTS, PTTG1IP, PTX3, PUDP, PUM1, PUM3, PURB, PURG,
PUS10, PUS3, PUS7, PUS7L, PVALEF, PVR, PVT1, PWP1, PWP2, PWWP2A, PXDC1, PXDN, PXDNL, PXK, PXMP2, PXMP4, PXT1, PXYLP1, PYCR2, PYCR3, PYDC1, PYGB, PYGL, PYGM, PYROXD1,
PYROXD2, PYY2, QARS, QDPR, QKI, QNG1, QPCTL, QPRT, QRFPR, QRICH1, QSER1, QSOX2, QTMAN, QTRT1, QTRT2, R3HCC1L, R3HDM1, RAB10, RAB11A, RAB11B, RAB11FIP1, RAB11FIP2, RAB11FIP3, RAB11FIP5, RAB14,
RAB18, RAB19, RAB1A, RAB1B, RAB20, RAB21, RAB23, RAB24, RAB26, RAB27A, RAB27B, RAB28, RAB29, RAB2A, RAB2B, RAB30, RAB32, RAB33A, RAB33B, RAB35, RAB37, RAB38, RAB39A, RAB39B, RAB3A,
RAB3C, RAB3GAP2, RAB3IL1, RAB3IP, RAB40C, RAB42, RAB43, RAB4A, RAB4B, RAB4B-EGLN2, RAB5A, RAB5B, RAB5IF, RAB6A, RAB6B, RAB7A, RAB8A, RAB8B, RAB9B, RABAC1, RABEP2, RABEPK, RABGAP1, RABGAP1L, RABGEF1

Gene list: CHD7
chromodomain helicase DNA binding protein 7. This gene encodes a protein that contains several helicase family domains. Mutations in this gene have been found in some patients with the CHARGE syndrome. [provided by RefSeq, Jul 2008] (NCBI Entrez Gene Database, 55636)
Link: http://www.ncbi.nlm.nih.gov/gene/55636
